GO term: cholesterol 24-hydroxylase activity
Species: Homo sapiens
Database: Gene Ontology annotations
Description: Catalysis of the reaction: cholesterol + H+ + NADPH + O2 = (24S)-24-hydroxycholesterol + H2O + NADP+.
Identifier: GO:0033781
Parent terms: is a oxidoreductase activity, acting on paired donors, with incorporation or reduction of molecular oxygen, reduced flavin or flavoprotein as one donor, and incorporation of one atom of oxygen
Aspect: molecular function
Evidence codes: EXP inferred from experiment; IBA biological aspect of ancestor; IDA direct assay; IEA electronic annotation; TAS traceable author statement

Genes annotated directly (1):
- CYP46A1 (cytochrome P450 family 46 subfamily A member 1): enables, EXP PMID:10377398; IDA PMID:14640697; IDA PMID:18621681; IDA PMID:25017465; 3 more
